Establishment of Sister Chromatid Cohesion
Rattus norvegicus, Reactome, Enrichment Map gene sets

Identifier: R-RNO-2468052.1
Note: members projected from human orthologs

Genes (11):
Esco1 Pds5b Rad21 Stag1 Stag2 Smc1a Esco2 Smc3 Pds5a Cdca5 Wapl
